absent metanephric mesenchyme
Mus musculus (genes given as human orthologs), Harmonizome dataset MPO Gene-Phenotype Associations

absence of the embryonic connective tissue made up of loosely aggregated mesenchymal cells, supported by interlaminar jelly, that gives rise to the developing metanephros; normally, interactions between the ureteric bud and the metanephric mesenchyme lead to the initiation of outgrowth and repetitive branching of the UB that ultimately generates the definitive renal collecting system and induces formation of renal vesicles from the mesenchyme tissue (Mammalian Phenotype Ontology, MP_0011387)

Link: http://www.informatics.jax.org/searches/Phat.cgi?id=MP:0011387
Set type: phenotype
Association: gene-phenotype associations from phenotyping studies of knockout mice
Measurement: association by various assays depending on phenotype

Genes (3):
BMP7 LRP4 OSR1
